Disease: autosomal recessive distal hereditary motor neuronopathy 2
Species: Danio rerio
Database: Alliance of Genome Resources disease annotations
Description: A spinal muscular atrophy characterized by autosomal recessive inheritance of distal muscle weakness and muscle wasting primarily affecting the upper and lower limbswith onset typically in the first decade of life that has material basis in homozygous mutation in the SIGMAR1 gene on chromosome 9p13.
Identifier: DOID:0111065
Synonyms: autosomal recessive distal spinal muscular atrophy 2; dHMNJ; distal hereditary motor neuronopathy, Jerash type; distal hereditary motor neuropathy, autosomal recessive 2; distal hereditary motor neuropathy, Jerash type; distal motor neuropathy, Jerash type
Parent terms: is a autosomal recessive distal hereditary motor neuronopathy
Evidence codes: IEA electronic annotation

Associated genes (1):
- sigmar1 (sigma receptor chaperone 1): implicated via orthology, IEA based on SIGMAR1 (Hsa)
